toll-like receptor 2 signaling pathway
Homo sapiens, Harmonizome dataset GO Biological Process Annotations 2015

Any series of molecular signals generated as a consequence of binding to toll-like receptor 2. (Gene Ontology, GO_0034134)

Link: http://amigo.geneontology.org/amigo/term/GO:0034134
Set type: biological process

Genes (72):
ATF1 ATF2 BTK CD14 CD36 CDK1 CHUK CREB1 DUSP3 DUSP4 DUSP6 DUSP7 ELK1 FOS IKBKB IKBKG IRAK1 IRAK2 IRAK4 JUN LY96 MAP2K1 MAP2K2 MAP2K3 MAP2K4
MAP2K6 MAP2K7 MAP3K1 MAP3K7 MAPK1 MAPK10 MAPK11 MAPK14 MAPK3 MAPK7 MAPK8 MAPK9 MAPKAPK2 MAPKAPK3 MEF2A MEF2C MYD88 NFKB1 NFKB2 NFKBIA NFKBIB NOD1 NOD2 PELI1 PELI2
PIK3AP1 PPP2R5D RELA RIPK2 RPS27A RPS6KA1 RPS6KA2 RPS6KA3 RPS6KA5 TAB1 TAB2 TAB3 TIRAP TLR2 TLR4 TLR6 TNIP2 TRAF6 UBA52 UBB UBC UBE2N
